Gene set: PMC8948606-7488708.f2.docx-6-PRDM12 PRDM12
Species: Homo sapiens
Database: Enrichr library Rummagene transcription factors
Study: PMC8948606
Set type: gene sets mined from supplementary tables of open-access papers
Resource: https://rummagene.com/

Genes (253):
NFKB2, SCRT2, KLF18, SPIC, MYT1L, SIX6, FOXD4, KHSRP, ZNF718, HOXC4, ZBTB11, ZNF726, ZNF524, PLAGL2, MEF2B, ZBTB4, PRDM4, ZNF362, ZNF48, SRY, TGIF2LY, GTF2IRD1, BCLAF1, MYRFL, SOX7,
GPBP1, ZNF347, CBFB, ZFP14, WDHD1, ZNF267, TFB1M, KLF13, MYBL1, ZNF146, ZNF484, FOXJ2, ZNF189, RUNX1, TBX5, RORB, ZNF483, ZNF728, POU3F2, HNF4G, MTA2, FOXM1, THAP12, ZBTB32, HSF1,
ZNF398, ZNF716, MYRF, NR0B2, ZNF384, EHF, ZNF90, ZNF24, ZNF771, RXRA, GFI1B, ZNF665, FOXD2, INSM1, ZBTB45, SP7, MEIOSIN, LITAF, ZNF268, NKX2-2, ZBTB46, THAP1, ZNF846, NR1I2, SMARCE1,
ZNF836, ERG, PRDM11, ZNF852, RFX3, ZNF25, SIX2, ZFP64, LBX2, ZNF394, MAFF, FOXD4L1, ZBTB39, ZNF595, ADNP2, AKNA, CREBL2, JAZF1, ZNF324B, MAFK, RLF, TBX18, RELB, ZNF263, PMS1,
MAF, DMRTA2, DLX6, ZNF711, HESX1, RORA, KLF9, MYNN, MLLT10, TBX15, ZNF420, TERB1, CAPN15, BHLHE40, GLIS1, NCOR1, ZNF490, ZNF184, ZNF722, TOX2, PHOX2A, FOXG1, CENPT, POU2F3, ZNF471,
HSFY2, POU6F2, SOX5, KLF15, BHLHA9, ZNF136, TAX1BP1, POU5F1B, FOXF2, ZNF569, ZBTB43, ZNF324, EN2, NHLH2, TP73, HMX3, ZMIZ1, CEBPE, SP3, HSFY1, HES7, AR, ZSCAN4, ZNF679, ZNF516,
NANOGP1, ZNF708, ZBTB20, CENPA, ESR1, NR3C2, FOXD4L3, ZNF536, ZNF160, HIF1A, MIXL1, IKZF3, CEBPA, TOX3, ZNF841, ASCL5, TLX2, POU5F1, JUNB, ZNF732, FOXO6, NR2F6, TULP4, PRDM5, NPAS1,
FOXD4L5, ZNF486, NEUROD4, ZNF207, SOX1, ZNF506, NKX1-2, RFX6, ZNF250, STAT5B, FOXB1, TSHZ2, ATF1, RFXANK, FOXP4, ZSCAN30, CSRNP1, NPAS4, OVOL2, LTF, ZHX1, SMAD6, E2F8, GABPB1, MXD3,
NANOGP8, ZFP92, ZNF764, ZNF341, ZNF142, TBX3, ZFPM2, IRF8, TGIF2LX, PARP12, DMRT3, CREB5, ZNF735, SEBOX, ZNF566, BORCS8-MEF2B, BMAL1, HES3, SOX17, FOXD4L6, NANOG, HOXC8, AHRR, TCF23, FOXD4L4,
IKZF5, HOXB13, ZNF117, MBD2, FOSB, POU4F2, ZKSCAN7, HIC1, MAZ, HOXA5, ZNF740, TEAD4, MESP1, GABPA, FOXP2, ZFHX2, MEIS1, ZSCAN29, AFF2, ZBTB17, DBX2, ZNF407, PAX4, BCL11A, CUX1,
ZNF275, ZNF280C, IRX2
